Human rhinovirus A25 1B
Homo sapiens, Enrichr library Virus-Host PPI P-HIPSTer 2020

Set type: human proteins that interact, or are predicted to interact, with a virus or viral protein
Resource: http://phipster.org/

Genes (29):
- APP (amyloid beta precursor protein)
- BAG3 (BAG cochaperone 3)
- BRCA1 (BRCA1 DNA repair associated)
- C4BPA (complement component 4 binding protein alpha)
- CD46 (CD46 molecule)
- CD55 (CD55 molecule (Cromer blood group))
- CFHR4 (complement factor H related 4)
- CSMD1 (CUB and Sushi multiple domains 1)
- CSMD2 (CUB and Sushi multiple domains 2)
- CSMD3 (CUB and Sushi multiple domains 3)
- CSNK2A1 (casein kinase 2 alpha 1)
- ELAVL1 (ELAV like RNA binding protein 1)
- FN1 (fibronectin 1)
- GRB2 (growth factor receptor bound protein 2)
- ITGA4 (integrin subunit alpha 4)
- NPM1 (nucleophosmin 1)
- SELE (selectin E)
- SELP (selectin P)
- SFN (stratifin)
- SRC (SRC proto-oncogene, non-receptor tyrosine kinase)
- STAT1 (signal transducer and activator of transcription 1)
- STAT3 (signal transducer and activator of transcription 3)
- SVEP1 (sushi, von Willebrand factor type A, EGF and pentraxin domain containing 1)
- YWHAB (tyrosine 3-monooxygenase/tryptophan 5-monooxygenase activation protein beta)
- YWHAE (tyrosine 3-monooxygenase/tryptophan 5-monooxygenase activation protein epsilon)
- YWHAG (tyrosine 3-monooxygenase/tryptophan 5-monooxygenase activation protein gamma)
- YWHAH (tyrosine 3-monooxygenase/tryptophan 5-monooxygenase activation protein eta)
- YWHAQ (tyrosine 3-monooxygenase/tryptophan 5-monooxygenase activation protein theta)
- YWHAZ (tyrosine 3-monooxygenase/tryptophan 5-monooxygenase activation protein zeta)
